microRNA set: negative regulation of cell cycle
Species: Homo sapiens
Database: miEAA, miRPathDB GO Biological process mature

microRNAs (117):
- hsa-let-7a-5p
- hsa-let-7b-5p
- hsa-let-7c-5p
- hsa-let-7g-3p
- hsa-miR-1-5p
- hsa-miR-101-3p
- hsa-miR-103a-3p
- hsa-miR-106a-5p
- hsa-miR-106b-5p
- hsa-miR-107
- hsa-miR-124-3p
- hsa-miR-1246
- hsa-miR-125a-5p
- hsa-miR-125b-5p
- hsa-miR-126-3p
- hsa-miR-128-3p
- hsa-miR-130a-3p
- hsa-miR-130b-3p
- hsa-miR-133a-5p
- hsa-miR-135a-5p
- hsa-miR-138-5p
- hsa-miR-141-3p
- hsa-miR-142-3p
- hsa-miR-144-3p
- hsa-miR-145-5p
- hsa-miR-146a-5p
- hsa-miR-148a-3p
- hsa-miR-149-5p
- hsa-miR-152-3p
- hsa-miR-155-5p
- hsa-miR-15a-5p
- hsa-miR-16-1-3p
- hsa-miR-16-5p
- hsa-miR-17-5p
- hsa-miR-181a-5p
- hsa-miR-181b-5p
- hsa-miR-182-5p
- hsa-miR-183-5p
- hsa-miR-184
- hsa-miR-185-5p
- hsa-miR-186-5p
- hsa-miR-18a-5p
- hsa-miR-191-5p
- hsa-miR-193b-3p
- hsa-miR-19a-3p
- hsa-miR-19b-3p
- hsa-miR-200a-3p
- hsa-miR-200a-5p
- hsa-miR-200b-3p
- hsa-miR-200c-3p
- hsa-miR-202-3p
- hsa-miR-203a-3p
- hsa-miR-205-5p
- hsa-miR-20a-5p
- hsa-miR-20b-5p
- hsa-miR-21-5p
- hsa-miR-212-3p
- hsa-miR-215-5p
- hsa-miR-219a-5p
- hsa-miR-223-3p
- hsa-miR-23b-3p
- hsa-miR-24-3p
- hsa-miR-25-3p
- hsa-miR-26a-5p
- hsa-miR-27a-3p
- hsa-miR-27b-3p
- hsa-miR-29a-3p
- hsa-miR-29b-3p
- hsa-miR-30a-5p
- hsa-miR-30b-5p
- hsa-miR-30c-5p
- hsa-miR-30e-5p
- hsa-miR-331-3p
- hsa-miR-342-5p
- hsa-miR-34a-5p
- hsa-miR-34c-5p
- hsa-miR-3658
- hsa-miR-376c-3p
- hsa-miR-423-3p
- hsa-miR-4256
- hsa-miR-4278
- hsa-miR-429
- hsa-miR-4428
- hsa-miR-449a
- hsa-miR-451a
- hsa-miR-4678
- hsa-miR-4700-3p
- hsa-miR-4720-3p
- hsa-miR-4723-5p
- hsa-miR-4750-3p
- hsa-miR-487b-3p
- hsa-miR-494-3p
- hsa-miR-495-3p
- hsa-miR-5003-5p
- hsa-miR-519a-3p
- hsa-miR-519b-3p
- hsa-miR-519c-3p
- hsa-miR-524-5p
- hsa-miR-548ac
- hsa-miR-548bb-3p
- hsa-miR-548d-3p
- hsa-miR-548h-3p
- hsa-miR-548z
- hsa-miR-574-3p
- hsa-miR-615-3p
- hsa-miR-663a
- hsa-miR-6716-3p
- hsa-miR-6789-5p
- hsa-miR-6870-5p
- hsa-miR-7111-5p
- hsa-miR-744-5p
- hsa-miR-885-5p
- hsa-miR-92a-1-5p
- hsa-miR-92a-3p
- hsa-miR-93-5p
- hsa-miR-96-5p
- hsa-miR-98-5p
